ANTIDEPRESSANT AGENT
Homo sapiens, DGIdb

Targets (52):
- AANAT (aralkylamine N-acetyltransferase): NCI
- ACSS3 (acyl-CoA synthetase short chain family member 3): PharmGKB
- ADCY9 (adenylate cyclase 9): PharmGKB
- ADRB1 (adrenoceptor beta 1): PharmGKB
- ADRB2 (adrenoceptor beta 2): NCI
- APOE (apolipoprotein E): NCI
- BDNF (brain derived neurotrophic factor): NCI
- CACNA1A (calcium voltage-gated channel subunit alpha1 A): PharmGKB
- CAMK2G (calcium/calmodulin dependent protein kinase II gamma): NCI
- CHL1 (cell adhesion molecule L1 like): PharmGKB
- CRH (corticotropin releasing hormone): PharmGKB
- CRHR1 (corticotropin releasing hormone receptor 1): PharmGKB
- CTNNA3 (catenin alpha 3): PharmGKB
- CUX1 (cut like homeobox 1): PharmGKB
- CXCL8 (C-X-C motif chemokine ligand 8): NCI
- CYP2C19 (cytochrome P450 family 2 subfamily C member 19): PharmGKB
- CYP2D6 (cytochrome P450 family 2 subfamily D member 6 (gene/pseudogene)): PharmGKB
- CYP2E1 (cytochrome P450 family 2 subfamily E member 1): NCI
- ERICH3 (glutamate rich 3): PharmGKB
- FHIT (fragile histidine triad diadenosine triphosphatase): PharmGKB
- GABBR1 (gamma-aminobutyric acid type B receptor subunit 1): NCI
- GABRA6 (gamma-aminobutyric acid type A receptor subunit alpha6): PharmGKB
- GABRP (gamma-aminobutyric acid type A receptor subunit pi): PharmGKB
- GAL (galanin and GMAP prepropeptide): PharmGKB
- GCG (glucagon): NCI
- GDNF (glial cell derived neurotrophic factor): NCI
- GNRH1 (gonadotropin releasing hormone 1): NCI
- GRIA3 (glutamate ionotropic receptor AMPA type subunit 3): PharmGKB
- GRIK4 (glutamate ionotropic receptor kainate type subunit 4): PharmGKB
- GRM1 (glutamate metabotropic receptor 1): NCI
- HTR7 (5-hydroxytryptamine receptor 7): PharmGKB
- IL1B (interleukin 1 beta): NCI
- MAOA (monoamine oxidase A): PharmGKB
- MAOB (monoamine oxidase B): NCI
- METTL21A (methyltransferase 21A, HSPA lysine): PharmGKB
- MTRF1L (mitochondrial translation release factor 1 like): PharmGKB
- NBEA (neurobeachin): PharmGKB
- NOS1 (nitric oxide synthase 1): NCI
- NOS2 (nitric oxide synthase 2): NCI
- NR3C1 (nuclear receptor subfamily 3 group C member 1): PharmGKB
- PARP11 (poly(ADP-ribose) polymerase family member 11): PharmGKB
- PLG (plasminogen): NCI
- PON2 (paraoxonase 2): PharmGKB
- PRL (prolactin): NCI
- RAPGEF5 (Rap guanine nucleotide exchange factor 5): PharmGKB
- RGS17 (regulator of G protein signaling 17): PharmGKB
- RPP30 (ribonuclease P/MRP subunit p30): PharmGKB
- SERPINE1 (serpin family E member 1): PharmGKB
- SLC22A3 (solute carrier family 22 member 3): NCI
- TG (thyroglobulin): NCI
- TGFBR3 (transforming growth factor beta receptor 3): PharmGKB
- TPH2 (tryptophan hydroxylase 2): PharmGKB
